GO term: tRNA dihydrouridine synthase activity
Species: Homo sapiens
Database: Gene Ontology annotations
Description: Catalysis of the reaction: a 5,6-dihydrouridine in tRNA + NAD(P)+ = a uridine in tRNA + H+ + NAD(P)H.
Identifier: GO:0017150
Parent terms: is a RNA dihydrouridine synthase activity; is a catalytic activity, acting on a tRNA
Child terms with annotated genes: tRNA-dihydrouridine16 synthase activity (1); tRNA-dihydrouridine17 synthase activity (1); tRNA-dihydrouridine20 synthase activity (1); tRNA-dihydrouridine47 synthase activity (1); tRNA-dihydrouridine20a synthase activity (1); tRNA-dihydrouridine20b synthase activity (1)
Aspect: molecular function
Evidence codes: IBA biological aspect of ancestor; IDA direct assay; IEA electronic annotation

Genes annotated directly (4):
- DUS1L (dihydrouridine synthase 1 like): enables, IEA; IBA
- DUS2 (dihydrouridine synthase 2): enables, IDA PMID:26429968; IEA; IBA
- DUS3L (dihydrouridine synthase 3 like): enables, IEA; IBA
- DUS4L (dihydrouridine synthase 4 like): enables, IEA; IBA
